GO term: regulation of DNA metabolic process
Species: Gallus gallus
Database: Gene Ontology annotations
Description: Any process that modulates the frequency, rate or extent of the chemical reactions and pathways involving DNA.
Identifier: GO:0051052
Synonyms: regulation of DNA metabolism
Parent terms: is a regulation of nucleobase-containing compound metabolic process; is a regulation of macromolecule metabolic process
Regulates: regulates DNA metabolic process
Child terms with annotated genes: regulation of DNA recombination (75); regulation of DNA replication (59); regulation of DNA repair (107); regulation of telomere maintenance (45); negative regulation of DNA metabolic process (82); positive regulation of DNA metabolic process (105); regulation of DNA strand elongation (11); regulation of strand invasion (1); regulation of DNA strand resection involved in replication fork processing (1); regulation of mitochondrial DNA metabolic process (4); regulation of DNA catabolic process (3); regulation of DNA double-strand break processing (1); regulation of DNA biosynthetic process (26)
Aspect: biological process
Evidence codes: IEA electronic annotation

Genes annotated directly (3):
- ACTR5 (ARP5 actin-related protein 5 homolog): involved in, IEA
- ACTR8 (ARP8 actin-related protein 8 homolog): involved in, IEA
- NFRKB (nuclear factor related to kappaB binding protein): involved in, IEA

Further genes annotated to more specific terms (213):
A0A8V0XUV6, A0A8V0YFQ4, A0A8V0YP06, A0A8V1A9M9, ABL1, ABRAXAS1, ACD, ACTL6A, ACTR2, AICDA, ANKRD1, ANKRD17, ATAD5, ATM, ATR, ATRX, AXIN2, BABAM1, BAZ1A, BCL6, BLM, BRCA1, BRCC3, BRD8, BRE,
BRPF3, C11orf54, C1QBP, CCDC117, CCNA2, CDK9, CDT1, CGAS, CHEK1, CIDEA, CLCF1, CREBBP, CTC1, DACH1, DBF4, DBF4B, DCP2, DDX11, DEK, DFFA, DFFB, DHX36, DNA2, E2F7, E2F8,
EGFR, ENDOG, ENPP7, EP300, EP400, EPC2, ERCC4, ERCC6, EREG, ESCO1, ESCO2, EXOSC10, EYA1, EYA2, EYA3, EYA4, FAF1, FAM129B, FAM168A, FANCB, FBXO18, FBXO5, FGF10, FGFR4, FIGNL1,
FIRRM, FOXM1, GLI1, GMNC, GMNN, GN3L, GNL3, H1-0, H1-01, H1-010, H1-03, H1-1L, H1-1R, HDAC10, HDAC8, HDGFRP2, HELB, HELQ, HGF, HMCES, HNRNPU, HSF1, ING3, ING4, INO80,
INO80C, INO80D, JADE1, KLHL15, KMT5B, LIG3, MCIDAS, MCRS1, METTL4, MGMT, MRE11, MRGBP, MSH2, MSH3, MSH6, MYC, NABP2, NAT10, NBN, NPAS2, NUCKS1, NUDT16L1, ORC3, ORC5, OTUB1,
P09987, PARG, PARN, PARP1, PARP3, PARPBP, PAXIP1, PCNA, PDGFRB, PDS5A, PIAS4, PIF1, PINX1, PLK1, PMS2, POLQ, POT1, PPP4R2, PPP4R3A, PPP4R3B, PRKDC, PTGES3, RAD17, RAD50, RAD51,
RAD51AP1, RADX, RBBP6, RIF1, RIOX1, RNF126, RNF168, RNF169, RNF219, RNF8, RPA2, RTEL1, SETD2, SETD7, SHLD2, SHLD3, SIRT1, SKP2, SLC15A4, SLF1, SLF2, SLX4, SMARCA5, SMARCAD1, SMC3,
SMCHD1, SMG1, SMG5, SMG6, SMOC2, SPIRE1, SPIRE2, STN1, STOX1, SUPT6H, TEN1, TERF1, TERF2, TERF2IP, TFRC, TICRR, TIMELESS, TIPIN, TNKS, TNKS2, TP53BP1, TRIM28, TWIST1, UBQLN4, UIMC1,
UPF1, USP1, USP37, VPS72, WDR48, WRN, WRNIP1, XRCC5, YEATS4, YLPM1, YY2, ZBTB38, ZNF365
